# heart process

Organism: Bos taurus
Source: Gene Ontology annotations
Aspect: biological process
Evidence codes: IEA electronic annotation; ISS sequence or structural similarity

A circulatory system process carried out by the heart. The heart is a hollow, muscular organ, which, by contracting rhythmically, keeps up the circulation of the blood. The heart is a hollow, muscular organ, which, by contracting rhythmically, keeps up the circulation of the blood.

Genes annotated directly (1):
- ZNHIT1 (zinc finger HIT-type containing 1): involved in, ISS; IEA

Genes annotated directly: involved in, IEA (5):
EDNRA FYN YAP1 EDN1 PPCS

Further genes annotated to more specific terms (40):
ACTC1 ANK2 ATP1B1 CACNA2D1 CSRP3 DNM1L GATA6 GPX1 GRK2 GSN KCNA5 KCNH2 KCNJ2 KCNJ5 KCNQ1 MYH7 MYL2 MYL3 MYL7 PIK3CA RAMP3 RANGRF RYR2 SCN11A SCN1A
SCN1B SCN2B SCN3B SCN4B SCN5A SGCD SGCG SNTA1 SOD1 TCAP TNNC1 TNNI1 TNNI3 TNNT2 TPM1

Identifier: GO:0003015
Parent terms: is a circulatory system process
Child terms with annotated genes: heart contraction (39); G protein-coupled receptor signaling pathway involved in heart process (1)
